regulation of membrane depolarization during action potential
Homo sapiens, miEAA, miRPathDB GO Biological process mature

microRNAs (1):
- hsa-miR-21-5p
